Kinase: MAPK15 (mitogen-activated protein kinase 15)
Species: Homo sapiens
Database: KEA3, STRING library
Content: functional partners from STRING

Associated proteins (1821):
A1BG-AS1 ABCG1 ABCG4 ABL1 ABL2 ABR ABTB1 ACAP1 ACAP2 ACAP3 ACTB ACTG1 ACTN1 ACTN2 ACTN3 ACTN4 ACVR1 ACVR1B ACVR1C ACVR2A ACVR2B ACVRL1 ADAP1 ADAP2 ADCY1
ADCY10 ADCY2 ADCY3 ADCY4 ADCY5 ADCY6 ADCY7 ADCY8 ADCY9 ADGB AFF4 AFG2A AFG2B AGAP1 AGAP10P AGAP14P AGAP2 AGAP3 AGAP4 AGAP5 AGAP6 AGFG1 AGFG2 AHI1 AIF1L
AJUBA AKT1 AKT2 AKT3 ALAS1 ALAS2 ALDH18A1 ALK ALOX5 ALOX5AP ALOXE3 AMBRA1 AMHR2 AMPH ANK1 ANK2 ANK3 ANKAR ANKDD1A ANKDD1B ANKEF1 ANKFY1 ANKHD1 ANKK1 ANKLE1
ANKMY2 ANKRA2 ANKRD1 ANKRD10 ANKRD16 ANKRD17 ANKRD18A ANKRD18B ANKRD2 ANKRD20A1 ANKRD20A2P ANKRD20A3P ANKRD20A4P ANKRD22 ANKRD23 ANKRD24 ANKRD26 ANKRD27 ANKRD28 ANKRD29 ANKRD30A ANKRD30B ANKRD30BL ANKRD35 ANKRD36
ANKRD36B ANKRD36C ANKRD37 ANKRD39 ANKRD42 ANKRD44 ANKRD45 ANKRD46 ANKRD49 ANKRD50 ANKRD52 ANKRD53 ANKRD54 ANKRD55 ANKRD6 ANKRD60 ANKRD61 ANKRD62 ANKRD63 ANKRD65 ANKRD66 ANKRD7 ANKRD9 ANKS1A ANKS1B
ANKS3 ANKS4B ANKS6 APPL1 APPL2 AQP10 AQP3 AQP7 AQP9 AR ARAF ARAP1 ARAP2 ARAP3 AREL1 ARF1 ARF3 ARF4 ARF5 ARF6 ARFGAP1 ARFGAP2 ARFGAP3 ARHGAP12 ARHGAP15
ARHGAP19 ARHGAP27 ARHGAP29 ARHGAP31 ARHGAP39 ARHGAP45 ARHGAP9 ARHGDIA ARHGDIB ARHGDIG ARHGEF16 ARHGEF25 ARHGEF28 ARHGEF3 ARID4A ARID4B ARL1 ARL10 ARL11 ARL13B ARL14 ARL15 ARL16 ARL17A ARL17B
ARL3 ARL4A ARL4C ARL4D ARL5A ARL5B ARL5C ARL6 ARL8A ARL8B ARL9 ARPC3 ASAP1 ASAP2 ASAP3 ASB1 ASB10 ASB11 ASB12 ASB13 ASB14 ASB15 ASB16 ASB18 ASB2
ASB3 ASB4 ASB5 ASB6 ASB7 ASB8 ASB9 ASCC1 ASH2L ASPM ASZ1 ATAD1 ATAD2B ATF2 ATF3 ATF7 ATG13 ATG5 ATN1 ATP2A1 ATP2A2 ATP2A3 ATP2B1 ATP2B2 ATP2B3
ATP2B4 ATP2C1 ATP2C2 ATP5F1A ATP6V1A ATP7A ATR AUH AURKA AURKB AURKC AXIN1 AXL B2M B9D1 BAG3 BANF1 BARD1 BATF BATF2 BATF3 BBS10 BCKDK BCL3 BCR
BECN1 BIN1 BIN2 BIN3 BIRC6 BLK BMPR1A BMPR1B BMPR2 BMX BOLA2 BOLA2B BOLL BPTF BRAF BRD2 BRD3 BRD4 BRDT BRPF3 BRSK1 BRSK2 BTK BUB1B-PAK6 C1GALT1
C1GALT1C1 CACNA1H CALM1 CALML5 CALML6 CAMK1 CAMK1D CAMK1G CAMK2A CAMK2B CAMK2D CAMK2G CAMK4 CAMKK1 CAMKK2 CAMKV CAMSAP3 CAPN1 CAPN10 CAPN11 CAPN12 CAPN13 CAPN14 CAPN15 CAPN2
CAPN3 CAPN5 CAPN6 CAPN7 CAPN8 CAPN9 CAPS CAPS2 CAPSL CARD16 CARD17P CARD18 CARD8 CASK CASKIN1 CASKIN2 CASP1 CASP10 CASP14 CASP16P CASP2 CASP3 CASP4 CASP5 CASP6
CASP7 CASP8 CASP9 CAT CBX4 CCDC120 CCDC144A CCDC85A CCDC85B CCDC85C CCNA2 CCNB1 CCNB2 CCNB3 CCNC CCNE1 CCNL2 CCNO CCNP CCT2 CCT3 CCT4 CCT5 CCT6A CCT6B
CCT7 CD300C CDC14A CDC14B CDC20 CDC20B CDC25A CDC25B CDC25C CDC27 CDC34 CDC37 CDC37L1 CDC42 CDC42BPA CDC42BPB CDC42BPG CDC45 CDC5L CDC7 CDK1 CDK10 CDK12 CDK13 CDK14
CDK15 CDK16 CDK17 CDK18 CDK2 CDK20 CDK3 CDK4 CDK6 CDK7 CDK9 CDKL2 CDKN2A CDKN2B CDKN2C CDKN2D CDKN3 CDYL CDYL2 CEP162 CFAP52 CFLAR CHD6 CHEK1 CHEK2
CHN1 CHN2 CHP1 CHP2 CHUK CIB1 CIB4 CIC CIDEB CILK1 CIRBP CIT CLHC1 CLIC1 CLIC2 CLIC3 CLK1 CLK2 CLK3 CLK4 CLTC CLTCL1 CLU CNBD2 CNPPD1
COPB1 COX5B CPLANE2 CPSF1 CREB5 CRY1 CRY2 CS CSK CSNK1D CSNK1E CSNK2A1 CSNK2A2 CSNK2A3 CSTF2 CSTF2T CTCF CTCFL CTTNBP2 CUX1 CUX2 CYB5A CYB5B CYB5D1 CYB5R1
CYB5R2 CYB5R3 CYB5R4 CYB5R5 CYCS CYP11B1 CYP11B2 DAAM1 DAAM2 DAPK1 DAPK2 DAPK3 DAZL DCAF11 DCC DCLK1 DCLK2 DCLK3 DDX6 DDX60 DDX60L DES DGAT1 DICER1 DIRAS1
DIRAS2 DIRAS3 DIS3 DIS3L DIS3L2 DMC1 DMPK DMRTC2 DNAAF2 DNAAF4 DNAJA3 DNAJC10 DNAJC27 DNAJC6 DQX1 DRC11 DRC11L DROSHA DSTYK DUSP1 DUSP10 DUSP12 DUSP13B DUSP14 DUSP15
DUSP16 DUSP18 DUSP19 DUSP2 DUSP21 DUSP22 DUSP23 DUSP26 DUSP28 DUSP29 DUSP3 DUSP4 DUSP5 DUSP6 DUSP7 DUSP8 DUSP9 DVL1 DVL2 DVL3 DYNC2I2 DYRK1A DYRK1B DYRK2 DYRK3
DYRK4 ECHDC1 ECHDC2 ECHS1 ECI1 ECI2 EEF1A2 EEF1G EEF2 EEPD1 EFHB EFL1 EFNA2 EFTUD2 EGFL7 EGFR EGR1 EHBP1 EHBP1L1 EHHADH EIF4B EIF4EBP2 EIF4H ELAVL1 ELK1
ELK3 ELK4 EPHA1 EPHA10 EPHA2 EPHA3 EPHA4 EPHA5 EPHA6 EPHA7 EPHA8 EPHB1 EPHB2 EPHB3 EPHB4 EPHB6 EPM2A EPS8L1 EPS8L2 ERAS ERBB2 ERBB3 ERCC4 ERF ERG
ERN1 ERN2 ESPL1 ESPN ESPNL ESRP1 ESRP2 ESS2 ESYT2 ETS1 ETS2 ETV1 ETV2 ETV3 ETV3L ETV4 ETV5 EVPL EYA2 EZR FA2H FAHD1 FANCM FANK1 FAXC
FBLIM1 FBXO2 FBXO42 FCER1G FCHO1 FCHO2 FDFT1 FEM1A FEM1B FEM1C FEN1 FER FES FEV FGFR3 FGR FHDC1 FHL1 FHL2 FHL3 FHL5 FIGN FIGNL1 FLI1 FMN1
FMN2 FMNL1 FN3K FNDC1 FNTB FOS FOSB FOSL1 FOSL2 FOXJ1 FRK FRMD4A FRMD4B FRMPD2 FYCO1 FYN FZR1 GABARAP GABARAPL1 GABARAPL2 GABPA GABPB1 GABPB2 GAK GALNT1
GAPDH GAPVD1 GARNL3 GAS7 GCAT GDI1 GDI2 GEM GFM1 GFPT1 GFPT2 GGA3 GINS2 GIT1 GIT2 GLI3 GLI4 GLIS2 GLRX3 GLRX5 GMIP GNA11 GNA12 GNA13 GNA14
GNA15 GNAI1 GNAI2 GNAI3 GNAL GNAO1 GNAQ GNAS GNAT1 GNAT2 GNAT3 GNAZ GNB1 GNB2 GNB3 GNB4 GNB5 GOLPH3 GORASP1 GPD1 GPD1L GPIHBP1 GPN2 GRAP2 GREB1
GREB1L GRID2IP GRIN1 GSK3A GSK3B GSR GUCY1A1 GUCY1A2 GUCY1B1 GUCY2C GUCY2D GUCY2F HACE1 HADHA HAL HASPIN HCK HDAC1 HDAC10 HDAC4 HDAC5 HDAC6 HDAC7 HDAC9 HECTD1
HECTD2 HECTD3 HECW1 HECW2 HELZ2 HERC3 HERC4 HERC5 HERC6 HEXIM1 HIBCH HIPK2 HIPK3 HIPK4 HIVEP1 HNF4A HNF4G HNRNPA0 HNRNPA1 HNRNPA1L2 HNRNPA2B1 HNRNPA3 HNRNPAB HNRNPC HNRNPCL1
HNRNPCL2 HNRNPD HNRNPDL HNRNPM HRAS HSF1 HSF2 HSF4 HSF5 HSFX1 HSFX2 HSP90AA1 HSP90AB1 HSP90B1 HSPA4 HSPA4L HSPA5 HSPB1 HSPB2 HSPB3 HSPD1 HSPH1 HUNK HUWE1 IDH3A
IDH3B IDH3G IGDCC3 IGDCC4 IGF1R IKBKB IKBKE IKBKG IL4I1 ILK ILKAP ILRUN INAVA INF2 INSR INSRR INVS IP6K1 IP6K2 IP6K3 IPMK IPO7 IPO8 IRAK1 IRAK2
IRAK3 IRAK4 ISYNA1 ITCH ITK ITPKA ITSN1 ITSN2 JAG2 JAK1 JAK2 JAK3 JDP2 JUN JUNB JUND KANK1 KANK2 KANK3 KANK4 KCNIP3 KCNK9 KDM1A KDM1B KDM6A
KDM6B KIDINS220 KIF12 KIF16B KIF26A KIF3B KIF4B KIF5A KIF5B KIF5C KIFC2 KLC2 KLF16 KLHDC1 KLHDC10 KLHDC2 KLHDC9 KLHL24 KLHL29 KLK9 KMT2E KRAS KREMEN1 KREMEN2 KSR1
KSR2 LCK LCMT1 LEO1 LIMCH1 LIMD1 LIMK1 LIMK2 LIMS1 LIMS2 LIMS3 LIMS4 LIN37 LIN52 LIN54 LIN9 LINS1 LMCD1 LMLN LMNA LMNB1 LMNB2 LMNTD1 LMNTD2 LMO7
LONRF2 LPP LRRK1 LRRK2 LRRN2 LTA4H LTB4R LTB4R2 LTF LTK LYN MAF1 MAGI1 MAGI2 MAGI3 MAGIX MAK MALRD1 MAMDC4 MAOA MAOB MAP1LC3B MAP1LC3C MAP1S MAP2K1
MAP2K2 MAP2K3 MAP2K4 MAP2K5 MAP2K6 MAP2K7 MAP3K1 MAP3K10 MAP3K11 MAP3K12 MAP3K13 MAP3K14 MAP3K15 MAP3K19 MAP3K2 MAP3K20 MAP3K21 MAP3K3 MAP3K4 MAP3K6 MAP3K7 MAP3K8 MAP3K9 MAPK1 MAPK10
MAPK11 MAPK12 MAPK13 MAPK14 MAPK3 MAPK4 MAPK6 MAPK7 MAPK8 MAPK9 MAPKAP1 MAPKAPK2 MAPKAPK3 MAPKAPK5 MAPRE1 MAPRE2 MAPRE3 MATK MAZ MBP MCIDAS MCM2 MCM3 MCM4 MCM5
MCM6 MCM7 MCM8 MCM9 MCMDC2 MECP2 MEF2A MEF2B MEF2C MEF2D MEIOSIN MELK MERTK MET METTL14 METTL3 MFAP4 MIB1 MIB2 MIOX MKKS MKNK1 MKNK2 MKRN2OS MLKL
MNS1 MOK MOS MPHOSPH8 MPPE1 MRAS MROH1 MRPL44 MSN MST1R MTOR MTPN MTREX MUS81 MUSK MYBL2 MYCBP2 MYEF2 MYH10 MYH14 MYLK2 MYLK3 MYLK4 MYO1G MYO5B
MYO5C MYO9A MYO9B NAA15 NAA16 NACC1 NAMPT NBR1 NCBP1 NCBP2 NCBP2L NCF1 NCF4 NCOA4 NCOA5 NEDD4 NEDD4L NEK1 NEK10 NEK11 NEK2 NEK3 NEK4 NEK5 NEK6
NEK8 NEK9 NELFB NEO1 NET1 NF1 NF2 NFKB1 NFKB2 NFKBIA NFKBIB NFKBID NFKBIE NFKBIZ NFYA NIM1K NKPD1 NLK NME1 NME1-NME2 NME2 NME3 NME4 NME5 NME6
NME7 NME8 NME9 NOM1 NPDC1 NPR1 NPR2 NPR3 NR3C1 NRARP NRAS NRG2 NSF NTRK1 NTRK2 NTRK3 NUAK1 NUAK2 NUDT12 NUP107 NUP153 NUP37 NVL OBSCN ODAD4
OGT OXNAD1 PAAF1 PAF1 PAK1 PAK2 PAK3 PAK4 PAK5 PASK PBK PBRM1 PC PCBP1 PCBP2 PCBP3 PCBP4 PCID2 PCNA PCYT1A PCYT1B PDIK1L PDK1 PDK2 PDK3
PDK4 PDP1 PDP2 PDPK1 PEA15 PEF1 PER1 PER2 PER3 PEX1 PEX6 PFDN2 PFN1 PFN2 PFN4 PGGT1B PGK1 PGK2 PGS1 PHACTR1 PHACTR2 PHACTR3 PHACTR4 PHKA2 PHLPP1
PHLPP2 PI4KA PI4KB PICK1 PIDD1 PIGG PIGR PIH1D2 PIK3C2A PIK3C2B PIK3C2G PIK3C3 PIK3CA PIK3CB PIK3CD PIK3CG PIK3R4 PIKFYVE PIM1 PIM2 PIM3 PIP4K2C PKDCC PKMYT1 PKN1
PKN2 PKN3 PKP3 PLCB1 PLCB2 PLCB3 PLCB4 PLCD1 PLCD3 PLCD4 PLCE1 PLCH1 PLCH2 PLCL1 PLCL2 PLCZ1 PLD1 PLD2 PLD6 PLEK2 PLEKHA5 PLEKHA7 PLEKHG5 PLXNB1 PLXNB2
PNCK PNPLA6 PNPLA7 POLE2 POLR1A POLR2A POLR3A POTEF PP2D1 PPCDC PPEF1 PPEF2 PPIP5K1 PPIP5K2 PPM1A PPM1B PPM1D PPM1E PPM1F PPM1G PPM1K PPM1L PPM1N PPME1 PPP1CA
PPP1CB PPP1CC PPP1R12A PPP1R12B PPP1R12C PPP1R16A PPP1R16B PPP1R27 PPP2CA PPP2CB PPP2R2A PPP2R2B PPP2R2C PPP2R2D PPP3CA PPP3CB PPP3CC PPP3R1 PPP3R2 PPP4C PPP4R3A PPP4R3B PPP5C PPP5D1P PPP6C
PPTC7 PRDX1 PRDX2 PRDX3 PRDX4 PRDX6 PRICKLE1 PRICKLE2 PRICKLE3 PRICKLE4 PRKAA1 PRKAA2 PRKACA PRKACB PRKACG PRKAG1 PRKAG2 PRKAG3 PRKAR1A PRKAR1B PRKAR2A PRKAR2B PRKCD PRKCE PRKCH
PRKCI PRKCQ PRKCZ PRKDC PRKG1 PRKX PRPH PRTG PSKH1 PSKH2 PSMD1 PSMD10 PSME4 PSPC1 PSTPIP1 PSTPIP2 PTEN PTGER4 PTK2 PTK2B PTK6 PTK7 PTPDC1 PTPN1 PTPN11
PTPN12 PTPN13 PTPN14 PTPN18 PTPN2 PTPN20 PTPN21 PTPN22 PTPN23 PTPN3 PTPN4 PTPN5 PTPN6 PTPN7 PTPN9 PTPRA PTPRB PTPRC PTPRD PTPRE PTPRF PTPRG PTPRH PTPRJ PTPRK
PTPRM PTPRN PTPRN2 PTPRO PTPRQ PTPRR PTPRS PTPRT PTPRU PTPRZ1 PUF60 PUM1 PUM2 RAB11A RAB11B RAB12 RAB14 RAB25 RAB2A RAB2B RAB39A RAB39B RAB42 RAB4A RAB4B
RABEPK RABGEF1 RABGGTB RABL2A RABL2B RAC1 RAC2 RAC3 RACK1 RAD1 RAD51 RAD51B RAD51C RAD51D RAF1 RAI14 RALA RALB RALGAPA1 RALGAPA2 RALGPS1 RALGPS2 RALY RALYL RAP1A
RAP1B RAP1GAP RAP1GAP2 RAP2A RAP2B RAP2C RAPGEF1 RAPGEFL1 RASD1 RASD2 RASGEF1B RASGRF1 RASGRF2 RASGRP1 RASGRP2 RASGRP3 RASGRP4 RASIP1 RASL10A RASL10B RASL11A RASL11B RASL12 RAVER1 RBAK
RBBP9 RBM12B RBM14 RBM3 RBM34 RBMX2 RCSD1 RDX REM1 REM2 RERG RERGL RESP18 RFX2 RFX3 RFXANK RHBDL3 RHEB RHEBL1 RHOA RHOB RHOBTB1 RHOBTB2 RHOBTB3 RHOC
RHOD RHOF RHOG RHOH RHOJ RHOQ RHOT1 RHOT2 RHOU RHOV RHPN1 RICTOR RIOK1 RIOK2 RIPK1 RIPK2 RIPK3 RIPK4 RIT1 RIT2 RNASEL RND1 RND2 RND3 RNF8
RNPEP RNPEPL1 ROCK1 ROCK2 ROR1 ROR2 ROS1 RPAP3 RPF1 RPL35A RPS17 RPS21 RPS24 RPS6KA1 RPS6KA2 RPS6KA3 RPS6KA4 RPS6KA5 RPS6KA6 RPS6KB1 RPS6KB2 RPS6KC1 RPS6KL1 RRAD RRAS
RRAS2 RUSC2 SACK1H SACM1L SAFB SAFB2 SAP18 SCAND3 SCEL SCRIB SDK1 SDK2 SEC16A SENP6 SENP7 SET SETSIP SFN SGIP1 SGK1 SGK2 SGK3 SGTA SGTB SH3PXD2A
SH3PXD2B SHANK1 SHANK2 SIPA1 SIPA1L1 SIPA1L2 SIPA1L3 SKIC2 SKIC3 SLC25A19 SLC26A8 SLC2A10 SLC2A12 SLC2A13 SLC2A6 SLC2A8 SLC66A1 SLC66A2 SLC9A1 SLC9A2 SLC9A3 SLC9A4 SLC9A5 SLC9A6 SLC9A7
SLC9A8 SLC9A9 SLC9B1 SLC9B2 SLC9C1 SLC9C2 SLF1 SLIRP SLMAP SMAP1 SMAP2 SMARCA2 SMARCA4 SMG1 SMPD2 SMURF1 SMURF2 SMYD1 SMYD2 SMYD3 SMYD4 SMYD5 SNAPC4 SNCAIP SNRNP35
SNRNP70 SNX15 SNX33 SOD1 SOD2 SOD3 SOS1 SOS2 SOX1 SOX10 SOX11 SOX12 SOX13 SOX14 SOX15 SOX17 SOX18 SOX2 SOX21 SOX3 SOX30 SOX4 SOX5 SOX6 SOX7
SOX8 SOX9 SP5 SP6 SPARC SPAST SPEG SPTBN2 SPTLC1 SPTLC2 SPTLC3 SPTSSA SQSTM1 SRBD1 SRC SRF SRMS SRPK1 SRPK2 SRPK3 SRSF1 SRSF10 SRSF12 SRSF4 SRSF5
SRSF6 SRSF9 SSH1 SSH2 SSH3 STK11 STK17A STK17B STK24 STK25 STK26 STK3 STK32A STK32B STK32C STK33 STK35 STK38 STK4 STK40 STKLD1 STYX STYXL1 STYXL2 SUB1
SUGT1 SUOX SUPT20H SUPT3H SUPT4H1 SUPT5H SUPT6H SYK SYNJ2 TAB1 TADA2A TADA2B TANC1 TANC2 TBC1D3F TBC1D5 TBK1 TCEA1 TCEA2 TCP1 TEAD1 TEAD2 TEAD3 TEAD4 TEC
TEN1-CDK3 TES TESC TESK1 TESK2 TEX15 TGFB1I1 TGFBR1 TGFBR2 TGM6 TIA1 TIAL1 TIMM10 TKT TKTL2 TNK1 TNKS TNKS2 TNNI3K TNS1 TNS2 TNS3 TNS4 TOM1 TOM1L1
TOM1L2 TONSL TOP1MT TP53 TP53INP2 TP63 TP73 TPTE TPTE2 TRA2A TRA2B TRAP1 TRAPPC9 TREH TRIB1 TRIB2 TRIB3 TRIM23 TRIO TRIP12 TRIP13 TRIP6 TRNAU1AP TRPA1 TRRAP
TSPYL1 TSPYL2 TSPYL4 TSPYL5 TSPYL6 TSSK1B TSSK2 TSSK3 TSSK4 TSSK6 TTBK2 TTC12 TTC33 TTR TUBA1A TUBA1B TUBA1C TUBA3C TUBA3D TUBA3E TUBA4A TUBA8 TUBAL3 TUBB TUBB2A
TUBB2B TUBB4A TUBB4B TUBB8 TUBB8B TUBD1 TUBG1 TUBG2 TUFM TXK TXN TXN2 TXNDC2 TXNDC8 TYK2 TYRO3 UACA UBASH3B UBE2A UBE2B UBE2C UBE2D1 UBE2D2 UBE2D3 UBE2D4
UBE2E1 UBE2E2 UBE2E3 UBE2G1 UBE2I UBE2J1 UBE2K UBE2L3 UBE2L6 UBE2N UBE2O UBE2R2 UBE2S UBE2T UBE2U UBE2W UBE2Z UBE3A UBE3B UBE3C UBR5 UBXN7 UHMK1 ULK1 ULK2
ULK3 UQCRC2 USH1G USP10 USP32 VARS1 VCP VIM VKORC1 VKORC1L1 VPS37B VTA1 WAC WDR13 WDR27 WDR31 WDR38 WDR49 WDR5 WDR5B WDR81 WDR88 WDR90 WEE1 WEE2
WSB1 WSB2 WSCD1 WSCD2 WTIP WWC1 WWC2 WWC3 WWP1 WWP2 WWTR1 XPO1 XPO5 XPO6 XRCC3 YAP1 YES1 YME1L1 ZAP70 ZBTB12 ZBTB33 ZBTB7C ZCRB1 ZFP36 ZFP36L1
ZFP36L2 ZFTRAF1 ZFX ZMYND15 ZNF185 ZNF205 ZNF219 ZNF239 ZNF316 ZNF407 ZNF438 ZNF512B ZNF541 ZNF618 ZNF628 ZNF692 ZNF711 ZNF768 ZNF837 ZNF865 ZYX
